Disease: Familial congenital mirror movements
Species: Homo sapiens
Database: Orphanet rare diseases and associated genes
Description: A rare, genetic, movement disorder characterized by involuntary movements on one side of the body that mirror intentional movements on the opposite side of the body, which are present in various first-degree members of a family, persist beyond the first decade of life, and have no associated comorbidities.
Identifier: ORPHA:238722
Parent terms: is a Rare genetic movement disorder; is a Rare syndromic intellectual disability without multiple congenital anomalies/dysmorphic syndrome; is a Rare movement disorder

Associated genes (4):
- DCC (DCC netrin 1 receptor): disease-causing germline mutation(s), PMID:20431009
- DNAL4 (dynein axonemal light chain 4): disease-causing germline mutation(s), PMID:25098561
- NTN1 (netrin 1): disease-causing germline mutation(s), PMID:28945198
- RAD51 (RAD51 recombinase): disease-causing germline mutation(s), PMID:22305526
